Organism: Xenopus tropicalis
Source: Alliance of Genome Resources disease annotations
Evidence codes: IEA electronic annotation

Associated genes (2):
- lta (lymphotoxin alpha): implicated via orthology, IEA based on LTA (Hsa)
- tnf (tumor necrosis factor): implicated via orthology, IEA based on TNF (Hsa)

Disease: mucocutaneous leishmaniasis
A leishmaniasis that involves a chronic inflammatory process involving the nasal, pharyngeal, and laryngeal mucosa, which can lead to extensive tissue destruction, caused by protozoan parasites belonging to the genus Leishmania. The infection is characterized by granulomatous lesion which can destroy upper respiratory tract mucosa.
Identifier: DOID:9155
Synonyms: cutaneous leishmaniasis, American; Mucocutaneous Leishmaniases; mucocutaneous leishmaniasis, American; New World cutaneous leishmaniasis
Parent terms: is a cutaneous leishmaniasis; is a upper respiratory tract disease
